exosomal secretion
Drosophila melanogaster, Gene Ontology annotations

The process whereby a membrane-bounded vesicle is released into the extracellular region by fusion of the limiting endosomal membrane of a multivesicular body with the plasma membrane.

Identifier: GO:1990182
Synonyms: exosomal secretory pathway; extracellular vesicular exosome secretion; multi-vesicular body fusion with plasma membrane; secretion of exosome
Parent terms: is a exocytosis; is a establishment of vesicle localization; part of extracellular exosome biogenesis
Child terms with annotated genes: multivesicular body fusion to apical plasma membrane (2)
Aspect: biological process
Evidence codes: IMP mutant phenotype

Genes annotated directly (8):
- ALiX (ALG-2 interacting protein X): involved in, IMP PMID:25154396
- Hrs (Hepatocyte growth factor regulated tyrosine kinase substrate): involved in, IMP PMID:25154396
- Rab11 (Rab11): involved in, IMP PMID:25154396; IMP PMID:37992718
- Rab27 (Rab27): involved in, IMP PMID:25154396
- Rab35 (Rab35): involved in, IMP PMID:25154396; IMP PMID:37992718
- Rab7 (Rab7): involved in, IMP PMID:25154396
- Rop (Ras opposite): involved in, IMP PMID:37992718
- Syx1A (Syntaxin 1A): involved in, IMP PMID:37992718

Further genes annotated to more specific terms (2):
- Hsp83 (Heat shock protein 83)
- Stip1 (Stress induced phosphoprotein 1)
